Organism: Homo sapiens
Source: Enrichr library Rare Diseases GeneRIF ARCHS4 Predictions
Set type: genes associated with a disease
Resource: https://www.ncbi.nlm.nih.gov/gene/about-generif

Genes (200):
RPL22L1 RPSA RPL32 PTMA RNF181 TMC8 CHCHD3 ARHGAP45 RPS25 RPL36 CSK RPS20 APRT NOB1 MYO1G PRELID1 RPS7 MRPL51 NDUFA2 ROMO1 RPS29 RPL17 RBIS RPL31 RPS27
TRMT112 SLIRP TAF10 RPS26 TRABD RPLP2 EIF3H SF3B5 RPS23 RPS15 RPL18A NOP10 SLC25A6 RAC2 AC012314.3 RPS5 RPL38 ELOB SNRPD2 RPS24 RPL4 TOMM7 COX4I1 NACA RPS19
RPS10 ATP5MC2 FAM117A SNRPA RPL7A RPL21 AC012314.4 RPL3P4 RPS6 RPL36AL ATP5PO PIM1 UQCR10 ATP5F1E RPS15A RELB EIF3G SEM1 GRK6 DDX54 SNRPF SSBP1 RPL26 LAMTOR4 UBA52
RPL39 UQCRB RHOG RPL22 RPS4X RPL12 POLR2L PIM3 AC012314.1 STAT5A FBL UNC13D RPS18 UXT RPLP0 TXN EEF1D ARHGAP4 RPL34 UQCRH LIMD2 RPL8 ATP5MF HDAC1 SERF2
SPN MRPL11 TMA7 UBE2I EEF1A1 UBALD2 EDF1 RPL37A TALDO1 RPS3 RPL14 RPL19 ECI1 SH3BP1 AC012314.6 RPLP1 RPL13A CD37 RPL28 RPS9 COMMD6 LSM2 RPL7 RPL11 RPL27A
RPL9 RPL35 BTF3 FAU TIMM13 TIMM8B HINT1 PA2G4 RPL6 COX6B1 STAT5B ANP32B RPS28 RFXANK RPS12 COX7C EEF1B2 RPS13 PTPN6 RPL23 RPS3A RPL27 RPS27A TMEM256 AC012314.2
RPS2P5 C19orf53 EIF3D ATP5MG NFKB2 RPS14 NDUFS5 RPS16 RPL23AP42 TOMM6 EIF3K SIPA1 CYBA NDUFB4 RPL18 COX8A RPL15 RPL23A RPS17 RPL30 TPT1 RPL13 RPL10 TMC6 RPL10A
COX5B RPS2 SNRPG EEF1G RPS11 NOP53 SNRPD3 AC012314.5 RPS8 RPL37 ATP5MJ GPSM3 RPL35A MRPL20 TMEM258 NDUFA11 PFDN5 NME2 IMPDH2 RPL41 PCBP1 RPL29 RASAL3 UBL5 RPL36A

Gene set: Pure red cell aplasia
